Organism: Mus musculus
Source: miEAA, GO Annotations indirect mature

microRNAs (57):
mmu-miR-17-5p, mmu-miR-466m-5p, mmu-miR-672-3p, mmu-miR-1192, mmu-miR-495-3p, mmu-miR-466n-3p, mmu-miR-466a-3p, mmu-miR-1a-3p, mmu-miR-669c-3p, mmu-miR-362-3p, mmu-miR-324-3p, mmu-miR-19a-3p, mmu-miR-148b-3p, mmu-miR-7b-5p, mmu-miR-223-3p, mmu-miR-1960, mmu-miR-362-5p, mmu-miR-130a-3p, mmu-miR-124-3p, mmu-miR-425-5p, mmu-miR-128-3p, mmu-miR-129-5p, mmu-miR-342-3p, mmu-miR-301b-3p, mmu-miR-19b-3p,
mmu-miR-466h-5p, mmu-miR-2136, mmu-miR-136-5p, mmu-miR-467g, mmu-miR-1187, mmu-miR-466q, mmu-miR-148a-3p, mmu-miR-466p-5p, mmu-miR-376c-3p, mmu-miR-3470b, mmu-miR-301a-3p, mmu-miR-26a-5p, mmu-miR-466n-5p, mmu-miR-466d-3p, mmu-miR-677-5p, mmu-miR-130b-3p, mmu-miR-467f, mmu-miR-669f-3p, mmu-miR-466f-3p, mmu-miR-466e-5p, mmu-miR-329-3p, mmu-miR-377-3p, mmu-miR-669m-3p, mmu-miR-466j, mmu-miR-1894-5p,
mmu-miR-203-5p, mmu-miR-340-5p, mmu-miR-669m-5p, mmu-miR-152-3p, mmu-miR-466e-3p, mmu-miR-297b-3p, mmu-miR-466a-5p

microRNA set: glycinergic synapse (GO:0098690)
